cardiomyopathy
Mus musculus, Rat Genome Database disease ontology annotations

A heart disease and a myopathy that is characterized by deterioration of the function of the heart muscle.

Identifier: DOID:0050700
Synonyms: cardiomyopathies; cardiomyopathy with or without skeletal myopathy; Myocardial Disease; Myocardial Diseases; Myocardiopathies; Myocardiopathy
Parent terms: is a heart disease
Child terms with annotated genes: Keshan disease (3); Danon disease (1); intrinsic cardiomyopathy (650); neurodevelopmental disorder with cardiomyopathy, spasticity, and brain abnormalities (1); adult-onset myofibrillar myopathy 2A (1); mitochondrial DNA depletion syndrome 12a (1); Sengers syndrome (3); mitochondrial DNA depletion syndrome 12b (1); congenital myopathy 5 (6); autosomal recessive limb-girdle muscular dystrophy type 2D (3); linear skin defects with multiple congenital anomalies 3 (1); Uruguay faciocardiomusculoskeletal syndrome (1); endocardial fibroelastosis (48); endomyocardial fibrosis (19); Kearns-Sayre syndrome (4); systemic primary carnitine deficiency disease (3); extrinsic cardiomyopathy (132); myocarditis (121); Mitochondrial Cardiomyopathy (5); Atrial Dilation and Standstill (4); Roifman Syndrome (1); nonischemic cardiomyopathy (10); Chagas Cardiomyopathy (8); Hypertaurinuric Cardiomyopathy (1); ARRHYTHMOGENIC CARDIOMYOPATHY WITH VARIABLE ECTODERMAL ABNORMALITIES (1); Diabetic Cardiomyopathies (64); Myocardial Reperfusion Injury (300)
Further genes annotated only to more specific terms: 792
Evidence codes: EXP inferred from experiment; IAGP association of genotype and phenotype; IDA direct assay; IEP expression pattern; IMP mutant phenotype; ISO sequence orthology

Genes annotated directly (289):
- Aars1: ISO from ClinVar PMID:25741868
- Abcb1a: EXP from CTD PMID:33171190
- Abcb4: ISO from ClinVar PMID:17726488
- Abcc2: ISO from CTD PMID:33171190
- Abcc9: ISO from ClinVar PMID:17576681
- Abcg2: ISO from CTD PMID:33171190
- Abl1: ISO from ClinVar PMID:25741868
- Acadm: ISO from ClinVar PMID:11346377
- Acadvl: ISO from ClinVar PMID:25741868
- Ace2: ISO from CTD PMID:28445944
- Actn2: ISO from ClinVar PMID:14567970
- Adam10 (a disintegrin and metallopeptidase domain 10): ISO PMID:24244825
- Adcy3: ISO PMID:19003918
- Adcy5: ISO from CTD PMID:18029912
- Adcyap1: ISO from CTD PMID:20378996
- Adipoq: IEP PMID:23723143 | disease progression, ISO PMID:21278397 | treatment, ISO PMID:23723143
- Adora2a: ISO from CTD PMID:20363887
- Adrb2: ISO from CTD PMID:25193472
- Agt: ISO from CTD PMID:12145768
- Akap9: ISO from ClinVar PMID:23861362
- Akt1: ISO from CTD PMID:24448315
- Alms1 (ALMS1, centrosome and basal body associated): ISO from ClinVar PMID:24595103
- Alpk3: ISO from ClinVar PMID:21441111
- Ank2: ISO from ClinVar PMID:15178757
- Ankrd1 (ankyrin repeat domain 1): ISO from ClinVar PMID:17576681
- App: ISO from CTD PMID:29068127
- Aqp2 (aquaporin 2): ISO from CTD PMID:12145768
- Atad3a: ISO from ClinVar PMID:25741868
- Atf3: ISO from CTD PMID:25136830
- Atp5f1b (ATP synthase F1 subunit beta): treatment, ISO PMID:17229387
- Atp7b: ISO from ClinVar PMID:18373411
- Avp: ISO from CTD PMID:12145768
- Avpr2: ISO from CTD PMID:12145768
- Bag3: ISO from ClinVar PMID:21353195; ISO from ClinVar PMID:21459883; ISO from ClinVar PMID:24033266
- Bdkrb2: ISO from CTD PMID:10614985
- Bin1: ISO from ClinVar PMID:22960267
- Braf: ISO from ClinVar PMID:24033266
- Cacna1a: ISO from ClinVar PMID:28492532
- Cacna1c: ISO from ClinVar; ISO from ClinVar PMID:23861362
- Cacna1s (calcium channel, voltage-dependent, L type, alpha 1S subunit): ISO from ClinVar PMID:19825159
- Cacnb2: ISO from ClinVar PMID:20817017; ISO from ClinVar PMID:25650408
- Calm2: ISO from ClinVar PMID:28492532
- Calr3: ISO from ClinVar PMID:25741868
- Capn3: ISO from ClinVar PMID:15221789
- Casq2: ISO from ClinVar PMID:23861362
- Casr: ISO PMID:19188910
- Casz1: ISO from ClinVar PMID:25741868
- Cat: ISO from CTD PMID:11800590
- Cav3: ISO from ClinVar PMID:24033266; ISO from ClinVar PMID:25741868
- Cbr1: ISO from CTD PMID:11016643
- Ccl2: ISO PMID:18806609
- Ccn1: ameliorates, IMP PMID:27167338
- Cd36: treatment, IMP PMID:17363697
- Cdk13: ISO from ClinVar PMID:25741868
- Chrnb2: ISO from ClinVar PMID:26467025
- Cox15: ISO from ClinVar PMID:25741868
- Cps1 (carbamoyl-phosphate synthetase 1): ISO from ClinVar PMID:25741868
- Cryab: ISO from ClinVar PMID:11013455; ISO from ClinVar PMID:18587492
- Cs: ISO from CTD PMID:14568902
- Csrp3: ISO from ClinVar PMID:12642359
- Ctf1: ISO from ClinVar PMID:24033266
- Cyp2c65: ISO from CTD PMID:16580879
- Dchs1: ISO from ClinVar PMID:25741868
- Des: IAGP from MouseDO; ISO from ClinVar PMID:10430757
- Dgat1: ISO PMID:21220706
- Dmd: ISO from ClinVar PMID:10094565; ISO from ClinVar PMID:10320864; ISO from ClinVar PMID:11524473; 1 more
- Dnmt1: IEP PMID:32051532; ISO from ClinVar PMID:17576681
- Dnmt3a (DNA methyltransferase 3A): ISO from ClinVar PMID:25741868
- Dpm3: ISO from ClinVar PMID:25741868
- Dsc2: ISO from ClinVar PMID:1245073; ISO from ClinVar PMID:16199547
- Dsg2: ISO from ClinVar PMID:12586364; ISO from ClinVar PMID:16025435; ISO from ClinVar PMID:16199547
- Dsp (desmoplakin): ISO from ClinVar PMID:10395892; ISO from ClinVar PMID:10594734; ISO from ClinVar PMID:11063735; 6 more
- Dtna: IAGP PMID:10559919; ISO from ClinVar PMID:24033266
- Dync1h1: ISO from ClinVar PMID:28492532
- Edn1: ISO from CTD PMID:11589785
- Emc1: ISO from ClinVar PMID:25741868
- Emd: ISO from ClinVar PMID:24033266
- Ep300: ISO PMID:20375365; ISO from ClinVar PMID:25741868
- Epg5: ISO from CTD PMID:23222957
- Epo: ISO from CTD PMID:16449733
- Fas: ISO from CTD PMID:10716473
- Fasl: ISO from CTD PMID:16324756
- Fhl2: ISO from ClinVar PMID:17416352
- Fhod3: ISO from ClinVar PMID:24088304
- Fkbp1b: ISO PMID:19000375
- Fkrp: ISO from ClinVar PMID:11741828; ISO from ClinVar PMID:16368217
- Fktn: ISO from ClinVar PMID:14627679
- Flnc: ISO from ClinVar PMID:17576681
- Gaa: ISO from ClinVar PMID:11949932
- Gata1: ISO from ClinVar PMID:23278136
- Gata5: ISO from ClinVar PMID:25741868
- Gfer (growth factor, augmenter of liver regeneration): ISO from ClinVar PMID:25741868
- Gjb2: ISO from ClinVar PMID:10376574
- Gjd2os: ISO from ClinVar PMID:10494087
- Gla: ISO from ClinVar PMID:10666480
- Glb1: ISO from ClinVar PMID:11511921
- Gnai2: ISO PMID:19003918
- Got1: ISO PMID:20733562
- Gpd1l: ISO from ClinVar PMID:23861362
- Grin2b: ISO from ClinVar PMID:25741868
- Grk2: ISO from CTD PMID:17008600
- Gtpbp3: ISO from ClinVar PMID:25741868
- Hbb-b1: ISO from ClinVar PMID:11830454
- Hcn2: ISO from ClinVar PMID:25741868
- Hcn4: ISO from ClinVar PMID:23623143
- Hecw2: ISO from ClinVar PMID:25741868
- Hesx1: ISO from ClinVar PMID:19093031
- Hfe: ISO from ClinVar PMID:10381492 | treatment, ISO PMID:23861158
- Hgf: ISO from CTD PMID:16109756
- Hspd1: ISO from CTD PMID:12967636
- Hspe1: ISO from CTD PMID:12967636
- Htra2: IMP PMID:22976834
- Igf1r: ISO PMID:17686258
- Il1a: ISO from CTD PMID:7979221
- Il1b: ISO from CTD PMID:7979221
- Il4: ISO from CTD PMID:7578376
- Il6: ISO from CTD PMID:10716473
- Ildr1: ISO from ClinVar PMID:24033266
- Ilk: ISO from ClinVar PMID:24033266
- Insr: IMP PMID:11877471
- Irak1: IEP PMID:23619365
- Irf8: ameliorates, IMP PMID:24526256
- Itga7: treatment, ISO PMID:15632017
- Itgb1: ISO from CTD PMID:18340010
- Jph2: ISO from ClinVar PMID:25741868
- Jund: ameliorates, IMP PMID:30629164 | severity, ISO PMID:30629164
- Jup: ISO PMID:10902626; ISO from ClinVar PMID:16467215
- Kcnd3: ISO from ClinVar PMID:25741868
- Kcne1: ISO from ClinVar PMID:10807545; ISO from ClinVar PMID:10973849
- Kcnh2: ISO from ClinVar PMID:10973849
- Kcnq1: ISO from ClinVar PMID:14661677
- Kl: ISO from CTD PMID:40521670
- Klk1: ISO PMID:15117887
- Lama4: ISO from ClinVar PMID:17576681
- Lamp2: ISO from ClinVar PMID:23785128
- Ldb3: ISO from ClinVar PMID:11696561
- Ldha: ISO from CTD PMID:15231041
- Lepr: ISO from CTD PMID:33345901
- Lipt2: ISO from ClinVar PMID:11207363
- Lmna: ISO from ClinVar PMID:10080180; ISO from ClinVar PMID:10580070; ISO from ClinVar PMID:27841971; 8 more
- Lpl: ISO from CTD PMID:10533957
- Lztr1: ISO from ClinVar PMID:25741868
- Map3k5: ISO from CTD PMID:18342293
- Map3k7: ISO from ClinVar PMID:25741868
- Mapk1: ISO from CTD PMID:10620750
- Mapk11: ISO from CTD PMID:10620750
- Mapk14: ISO from CTD PMID:10620750
- Mapk3: ISO from CTD PMID:10620750
- Mapt (microtubule-associated protein tau): ISO from CTD PMID:29068127
- Mecp2: ISO from ClinVar PMID:25741868
- Mettl14: ISO from CTD PMID:34648132
- Mfn2 (mitofusin 2): ISO from ClinVar PMID:18458227
- Mif: ISO PMID:15879312
- Mipep: ISO from ClinVar PMID:25741868
- Mir208a: IMP PMID:26029872
- Mir30e: treatment, ISO PMID:27633839
- Mir433: ISO PMID:27698941
- Mlycd: ISO PMID:10455107
- Mmp2: ISO PMID:16681691
- Mmp9: ISO PMID:16681691 | treatment, IMP PMID:21810612
- Mpdu1: ISO from ClinVar PMID:25741868
- Mpo: ISO from ClinVar PMID:15108282
- mt-Co1 (cytochrome c oxidase I, mitochondrial): ISO from ClinVar; ISO from CTD PMID:14568902; ISO from ClinVar PMID:15647368
- mt-Tg: ISO from ClinVar PMID:31965079
- mt-Tl1: ISO from ClinVar PMID:10431114
- Mybpc3: ISO from ClinVar PMID:10024348; ISO from ClinVar PMID:10424815; ISO from ClinVar PMID:10521296; 28 more
- Mybphl: ISO from ClinVar PMID:25741868
- Myh6: ISO from ClinVar PMID:15998695; ISO from ClinVar PMID:16199547
- Myh7: ISO from ClinVar PMID:1; ISO from ClinVar PMID:10024460; ISO PMID:15556047; 5 more
- Myl2: ISO from ClinVar PMID:08673105; ISO from ClinVar PMID:09535554; ISO from ClinVar PMID:11102452
- Myl3: ISO from ClinVar PMID:08673105; ISO from ClinVar PMID:17576681
- Myl4: ISO PMID:29080865
- Mylk2 (myosin, light polypeptide kinase 2, skeletal muscle): ISO from ClinVar PMID:24033266
- Myot: ISO from CTD PMID:15111675
- Myoz2 (myozenin 2): ISO from ClinVar PMID:17347475
- Mypn (myopalladin): ISO from ClinVar PMID:22286171
- Nags: ISO from ClinVar PMID:25741868
- Ncam1: ISO PMID:23462508
- Ncoa6: IMP PMID:26029872
- Ndufs2: ISO from CTD PMID:14729820
- Ndufv2: ISO from CTD PMID:14729820
- Nexn: ISO from ClinVar PMID:17576681
- Nkx2-5: ISO from ClinVar PMID:25741868
- Nlrp3: ISO from ClinVar PMID:11687797
- Nono: ISO PMID:31883306
- Nos1: ISO PMID:17721248
- Nos3: ISO PMID:17589825 | susceptibility, ISO PMID:25699607
- Nppb: ISO from CTD PMID:14745153
- Nsun6: ISO from ClinVar PMID:23861362
- Nus1: ISO from ClinVar PMID:25741868
- Ocrl: ISO from ClinVar PMID:25741868
- Olr1: ISO from CTD PMID:16055083
- Opa1: onset, IMP PMID:23316298
- Opa3: ISO from ClinVar PMID:25741868
- Oxtr: ISO from ClinVar PMID:14672715; ISO from ClinVar PMID:24033266; ISO from ClinVar PMID:25741868
- Parp1: ISO from CTD PMID:20561897
- Pccb: ISO from ClinVar PMID:22033733
- Pde2a: ISO PMID:19003918
- Pdk2: ISO from CTD PMID:21037199
- Pdlim3: ISO from ClinVar PMID:24033266
- Phactr1: ISO PMID:26098115
- Pkp2: ISO from ClinVar PMID:11790773; ISO from ClinVar PMID:15489853; ISO from ClinVar PMID:33684294; 2 more
- Plcb4 (phospholipase C, beta 4): ISO from ClinVar PMID:25741868
- Pln: ISO from ClinVar PMID:12639993; ISO from ClinVar PMID:23396983; ISO from ClinVar PMID:25741868
- Pmm2: ISO from ClinVar PMID:10386614
- Polg (polymerase (DNA directed), gamma): ISO from ClinVar PMID:12210792; ISO PMID:17310215; ISO from ClinVar PMID:18546365
- Pomc: ISO from CTD PMID:6143199
- Pomt1: ISO PMID:22549409
- Ppard: ISO from CTD PMID:20075336
- Ppp1r1a (protein phosphatase 1, regulatory inhibitor subunit 1A): ISO from CTD PMID:20071777
- Prdm16: ISO from ClinVar PMID:25741868
- Prkaa2: ISO from CTD PMID:21037199
- Prkag2: ISO from ClinVar PMID:10355918; ISO from ClinVar PMID:11748095
- Prkce: ISO from CTD PMID:15242976
- Psen1: ISO from CTD PMID:29068127
- Pten: ISO from ClinVar PMID:10866302
- Ptgs2: ISO from CTD PMID:11978490
- Ptpn11: ISO from ClinVar PMID:11704759
- Pycr1: ISO from ClinVar PMID:25741868
- Rad51: treatment, ISO PMID:22384017
- Raf1: ISO from ClinVar PMID:17603483
- Rbck1: ISO from ClinVar PMID:23104095
- Rbm20 (RNA binding motif protein 20): ISO from ClinVar PMID:20590677
- Rhoj: ISO from CTD PMID:21037199
- Rpl3l: ISO from ClinVar PMID:25741868
- Runx1: ISO PMID:12937148
- Ryr1: ISO from ClinVar PMID:25741868
- Ryr2: ISO from ClinVar PMID:11078270; ISO from ClinVar PMID:11157710; ISO from ClinVar PMID:35026164; 4 more
- Scn10a: ISO from ClinVar PMID:25741868
- Scn11a: ISO from ClinVar PMID:25741868
- Scn3b: ISO from ClinVar PMID:23257389
- Scn4a: ISO from ClinVar PMID:1310898
- Scn5a: ISO from ClinVar PMID:10508990
- Sco2: ISO from CTD PMID:16326995
- Sdhd (succinate dehydrogenase complex, subunit D, integral membrane protein): ISO from ClinVar PMID:26008905
- Sgca: ISO from ClinVar PMID:12746421
- Sgcb: ISO from CTD PMID:21037199
- Sgcd: ISO from CTD PMID:20675662; ISO from ClinVar PMID:24033266 | severity, IMP PMID:10481911; IMP PMID:23695275 | treatment, IDA PMID:19218289
- Slc22a5: ISO PMID:15487009
- Slc25a42: ISO from ClinVar PMID:25741868
- Slc4a3: ISO from ClinVar PMID:25741868
- Slc6a6: ISO from ClinVar PMID:25741868
- Slc6a8: ISO from ClinVar PMID:25741868
- Smad3: ISO from ClinVar PMID:25741868
- Sod1: IDA PMID:15890620
- Sod2: IDA PMID:15890620; ISO PMID:15591282; ISO from CTD PMID:23536361
- Sos1: ISO from ClinVar PMID:21340158; ISO from ClinVar PMID:25741868
- Sox6: IMP PMID:26029872
- Srf: ISO PMID:12874181
- Stat3 (signal transducer and activator of transcription 3): IMP PMID:23619365; ISO from CTD PMID:10618415
- Stk11: ISO from ClinVar PMID:25741868
- Syne1: ISO from ClinVar PMID:25741868
- Tab2: ISO PMID:28464518; ISO PMID:29700987
- Tafazzin: IAGP from MouseDO; ISO from ClinVar PMID:11238270
- Tbx19 (T-box 19): ISO from ClinVar PMID:25741868
- Tcap: ISO from ClinVar PMID:16911908
- Tgfb2: ISO from ClinVar PMID:22772368
- Thpo: ISO from CTD PMID:16651473
- Timp2: ISO PMID:17982970
- Tlr2: ISO from CTD PMID:15505089
- Tmem43: ISO from ClinVar PMID:16199547; ISO from ClinVar PMID:17576681
- Tmem70: ISO from CTD PMID:18953340
- Tmod1: ISO from ClinVar PMID:25741868
- Tmpo: ISO from ClinVar PMID:23861362
- Tnf: ISO from CTD PMID:10716473 | treatment, ISO PMID:24441175
- Tnnc1: ISO from ClinVar PMID:24033266
- Tnni3: ISO from ClinVar PMID:10098965; ISO from ClinVar PMID:11735257; ISO from CTD PMID:17587482
- Tnnt2 (troponin T2, cardiac): ISO from ClinVar PMID:10085122; ISO from ClinVar PMID:11034944; ISO from CTD PMID:14745153; 6 more
- Tpm1 (tropomyosin 1, alpha): ISO from ClinVar PMID:07729014; ISO from ClinVar PMID:10400910
- Trim63: ISO from CTD PMID:19168726; ISO from ClinVar PMID:25741868
- Trp53: EXP from CTD PMID:16013437; ISO from ClinVar PMID:11429705; ISO from CTD PMID:31618665
- Trpm4: ISO from ClinVar PMID:21887725
- Trpv4: ISO from ClinVar PMID:25741868
- Tshr: ISO PMID:8796147
- Ttn: ISO from ClinVar PMID:10053013; ISO from ClinVar PMID:17344846; ISO from ClinVar PMID:17576681; 4 more
- Ttr: ISO from ClinVar PMID:10211412
- Tubb4b: ISO from ClinVar PMID:25741868
- Txn1: EXP from CTD PMID:12221060
- Txnrd2: ISO from ClinVar PMID:25741868; ISO from ClinVar PMID:28492532
- Txnrd3 (thioredoxin reductase 3): ISO from CTD PMID:36421005
- Ube3a: ISO from ClinVar PMID:25212744
- Uts2: ISO PMID:12791592; ISO PMID:18280445
- Uts2r: ISO PMID:18280445
- Vangl1: ISO from ClinVar PMID:24033266
- Vcl: ISO from ClinVar PMID:15331426
- Vegfa: IDA PMID:10229225
- Xdh: treatment, ISO PMID:23751350; ISO PMID:25889404
- Ywhah (tyrosine 3-monooxygenase/tryptophan 5-monooxygenase activation protein, eta polypeptide): ISO from CTD PMID:18342293
- Zfpm2: ISO PMID:18658259

Genes annotated directly: IAGP from MouseDO (7):
Acsl1, Atp6v0d1, Cxcr4, Ifng, Lemd2, Lrp1, Ppargc1a

Genes annotated directly: ISO from ClinVar (11):
- Hnrnpu (heterogeneous nuclear ribonucleoprotein U)
- Ints1 (integrator complex subunit 1)
- Umps (uridine monophosphate synthetase)
- Mylk3 (myosin light chain kinase 3)
- Ash1l (ASH1 like histone lysine methyltransferase)
- Nebl (nebulette)
- Scn1b (sodium channel, voltage-gated, type I, beta)
- Hspb1 (heat shock protein family B (small) member 1)
- Usp9x (ubiquitin specific peptidase 9, X chromosome)
- Actc1 (actin, alpha, cardiac muscle 1)
- Kras (Kras proto-oncogene, GTPase)

Shown not to apply (2):
- Hfe : no association, ISO PMID:23861158
- Kras : no association, IMP PMID:24259500
